Gene list: buphthalmos
Species: Homo sapiens
Database: Harmonizome dataset DISEASES Text-mining Gene-Disease Association Evidence Scores
Description: OMIM mapping confirmed by DO. [LS]. (Human Disease Ontology, DOID_11211)
Set type: disease
Association: gene-disease associations from automated text-mining of biomedical literature
Measurement: association by text-mining

Genes (32):
LTBP2, CYP1B1, FOXC1, FBXO7, LTBP3, PITX2, CDK13, NF1, POMT2, MYOC, PAX6, COL4A1, FOXC2, POMT1, MAP1B, PROX1, CRYGS, FKRP, GAP43, LRP2, FKTN, MFAP2, ANGPT2, ANGPT1, PIDD1,
SAG, SPTBN1, DAG1, NES, RHO, IGF1R, LHCGR
